GO term: sarcoglycan complex
Species: Xenopus tropicalis
Database: Gene Ontology annotations
Description: A protein complex formed of four sarcoglycans plus sarcospan; there are six known sarcoglycans: alpha-, beta-, gamma-, delta-, epsilon- and zeta-sarcoglycan; all are N-glycosylated single-pass transmembrane proteins. The sarcoglycan-sarcospan complex is a subcomplex of the dystrophin glycoprotein complex, and is fixed to the dystrophin axis by a lateral association with the dystroglycan complex.
Identifier: GO:0016012
Synonyms: sarcoglycan-sarcospan complex
Parent terms: is a plasma membrane protein complex; part of dystroglycan complex
Aspect: cellular component
Evidence codes: IBA biological aspect of ancestor; IEA electronic annotation

Genes annotated directly: part of, IEA; IBA (6):
sgca, sgcb, sgcd, sgce, sgcg, sgcz
